protein localization to membrane raft
Macaca mulatta, Gene Ontology annotations

A process in which a protein is transported to, or maintained in, a location within a membrane raft.

Identifier: GO:1903044
Synonyms: protein localisation in membrane raft; protein localisation to membrane raft; protein localization in membrane raft
Parent terms: is a protein localization to membrane
Child terms with annotated genes: protein localization to plasma membrane raft (1)
Aspect: biological process
Evidence codes: IEA electronic annotation

Genes annotated directly (1):
- ZDHHC2 (zinc finger DHHC-type palmitoyltransferase 2): involved in, IEA

Further genes annotated to more specific terms (1):
MYADM
